nicotinate-nucleotide adenylyltransferase activity
Xenopus tropicalis, Gene Ontology annotations

Catalysis of the reaction: nicotinate beta-D-ribonucleotide + ATP + H+ = deamido-NAD+ + diphosphate.

Identifier: GO:0004515
Synonyms: ATP:nicotinate-nucleotide adenylyltransferase activity
Parent terms: is a adenylyltransferase activity
Aspect: molecular function
Evidence codes: IBA biological aspect of ancestor; IEA electronic annotation

Genes annotated directly (2):
- nmnat1 (nicotinamide nucleotide adenylyltransferase 1): enables, IEA
- nmnat2 (nicotinamide nucleotide adenylyltransferase 2): enables, IBA
